Organism: Homo sapiens
Source: GeneSigDB
Tissue: Immune
Study organism: Human
Platform: N/A
Source paper: PMID 20460173, ImmPortInterferonReceptors1

Genes (3):
IFNGR1, IFNGR2, IFNAR2

Signature: Immune_Kong10_3genes_ImmPort_InterferonReceptors
ImmPort genelist of cytokine receptors: Interferon Receptors 40504
